Organism: Xenopus tropicalis
Source: Gene Ontology annotations
Aspect: biological process
Evidence codes: IBA biological aspect of ancestor; IEA electronic annotation; ISS sequence or structural similarity

Genes annotated directly (3):
- fmr1 (fragile X messenger ribonucleoprotein 1): acts upstream of or within, ISS
- id2 (inhibitor of DNA binding 2): acts upstream of or within, ISS
- olfm1 (olfactomedin 1): acts upstream of or within, ISS

Genes annotated directly: acts upstream of or within, IEA (11):
hbs1l, hnrnpk, lin28a, lin28b, mecp2, otud5, pparg, ptbp1, ptbp3, rida, smad2

Genes annotated directly: involved in, IBA (17):
ccdc3 ddx3x LOC100485144 LOC100491162 LOC101731378 LOC101731886 LOC105947701 LOC108648817 LOC108648819 LOC116407752 parp10 parp14 parp14.2 parp14.3 parp9 setdb1 setdb2

Further genes annotated to more specific terms (259):
ago2, ago3, ago4, alkbh5, angel1, angel2, ankfy1, arb2a, atrx, axl, bahd1, bap1, bcdin3d, bend3, blvrb, btbd18, cbx1, cbx3, clp1, cnot1, cnot10, cnot2, cnot3, cnot6l, cnot7,
cnot8, cnot9, cpeb1, cpeb2, cpeb3, cpeb4, cptp, ctif, cuta, dap, dcp1a, dcp1b, dcp2, dcps, ddx6, dgcr8, dhx34, dicer1, dis3, dis3l, dis3l2, dnmt1, dot1l, drosha, dxo,
edc3, edc4, eed, eif2ak2, eif2ak3, eif2ak4, eif2s1, eif4ebp2, eif4enif1, exd1, exosc10, exosc2, exosc3, exosc4, exosc5, exosc6, exosc7, exosc8, exosc9, ezh1, ezh2, fam172b, fkbp6, gigyf1, gigyf2,
gltpd2, gpatch3, h2ac12, h2ac13, h2ac16, h2ac17, h2ac21, h2ac7, h2ax, h2ax.2, h2az1, h3c13, hat1, hdac1, hdac2, hdac8, hells, helz, henmt1, ireb2, khnyn, lgals9, lgals9b, lgals9c, lgr4,
lmna, lmnb1, lmnb2, lmnb3, LOC100485548, LOC100485854, LOC100486672, LOC100487632, LOC100488074, LOC100488903, LOC100491383, LOC100492975, LOC100496089, LOC100496244, LOC101731006, LOC101733112, LOC101733262, LOC101734900, LOC105945375, LOC116406437, LOC116407737, LOC116411533, lsm1, lsm14a, lsm4,
lsm7, macir, macroh2a1, macroh2a2, mael, malsu1, mbd2, mbd3, mettl14, mov10, mphosph8, mrpl13, mrto4, mtf2, n4bp1, nanos1, nanos2, nanos3, nbas, ncbp1, noct, nrde2, nudt16, pabpn1l, paip2b,
pan2, pan3, parn, patl1, patl2, pcbp2, pelo, phf1, phf19, piwil2, piwil3, piwil4, pkr2, pld6, plekhn1, pnpt1, pnrc2, pole3, pphln1, ppm1d, ppp1r11, prkra, psmd5, pum1, pum2,
pym1, rack1, rbm24, rc3h1, rpl13a, rrp8, rsf1, samd4a, samd4b, sars1, serpine1, serpine2, shfl, sirt1, sirt2, skic2, skic3, skic8, smarca2, smarca4, smarcad1, smg1, smg5, smg6, smg7,
smg8, smg9, smyd5, snd1, snip1, spout1, spty2d1, srp9, srrt, srsf10, suv39h2, tarbp2, tasor, tasor2, tdrd1, tdrd5, tdrd6, tdrd7, tdrkh, TGas081o10.1, TGas113e22.1, tnrc6a, tnrc6b, tnrc6c, trim37,
trim71, trip12, tut1, tut4, tut7, uhrf1, uhrf2, upf1, upf2, upf3a, upf3b, XB5726464, XB5951253, xrn1, xrn2, ythdf1, ythdf2, ythdf3, zar1, zar1l, zar1l2, zc3h12a, zc3h12b, zc3h12c, zc3h7a,
zc3h7b, zcchc7, zfp36, zfp36l1, zfp36l2, zfp36l2l, zfp36l2l.2, znfx1, znfx1.2

GO term: negative regulation of gene expression
Any process that decreases the frequency, rate or extent of gene expression. Gene expression is the process in which a gene's coding sequence is converted into a mature gene product (protein or RNA).
Identifier: GO:0010629
Parent terms: is a regulation of gene expression; is a negative regulation of macromolecule biosynthetic process
Regulates: negatively regulates gene expression
Child terms with annotated genes: negative regulation of cytokine production (13); mRNA catabolic process (76); transposable element silencing (4); post-transcriptional gene silencing (14); negative regulation of translation (43); regulatory ncRNA-mediated gene silencing (50); negative regulation of RNA splicing (2); negative regulation of gene expression, epigenetic (85); mRNA destabilization (42); negative regulation of protein maturation (2); negative regulation of miRNA processing (1)
